Organism: Rattus norvegicus
Source: Gene Ontology annotations
Aspect: biological process
Evidence codes: IBA biological aspect of ancestor; IEA electronic annotation; ISO sequence orthology

Genes annotated directly (5):
- Ints13 (integrator complex subunit 13): acts upstream of or within, ISO
- Majin (membrane anchored junction protein): acts upstream of or within, ISO
- Tmem201 (transmembrane protein 201): involved in, ISO
- Tor1aip1 (torsin 1A interacting protein 1): acts upstream of or within, ISO
- Tor1aip2 (torsin 1A interacting protein 2): involved in, IEA; ISO

Genes annotated directly: involved in, IBA (4):
Lmna, Lmnb1, Lmnb2, Efcc1

Further genes annotated to more specific terms (7):
- Grm5 (glutamate metabotropic receptor 5)
- Nup155 (nucleoporin 155)
- Nup54 (nucleoporin 54)
- Nutf2 (nuclear transport factor 2)
- Osbpl8 (oxysterol binding protein-like 8)
- Sumo1 (small ubiquitin-like modifier 1)
- Tmem147 (transmembrane protein 147)

GO term: protein localization to nuclear envelope
A process in which a protein is transported to, or maintained at, a location within a nuclear envelope.
Identifier: GO:0090435
Synonyms: protein localization in nuclear envelope
Parent terms: is a protein localization to nucleus
Child terms with annotated genes: protein localization to nuclear inner membrane (4); protein localization to nuclear pore (3)
